Organism: Homo sapiens
Source: Harmonizome dataset DISEASES Text-mining Gene-Disease Association Evidence Scores
Set type: disease
Association: gene-disease associations from automated text-mining of biomedical literature
Measurement: association by text-mining

Genes (46):
- PRTN3 (proteinase 3)
- SRCIN1 (SRC kinase signaling inhibitor 1)
- TNFRSF1B (TNF receptor superfamily member 1B)
- UROS (uroporphyrinogen III synthase)
- TNF (tumor necrosis factor)
- DR1 (down-regulator of transcription 1)
- MS4A1 (membrane spanning 4-domains A1)
- MFF (mitochondrial fission factor)
- SAG (S-antigen visual arrestin)
- FBXO7 (F-box protein 7)
- CRYBB1 (crystallin beta B1)
- RBP3 (retinol binding protein 3)
- SIX2 (SIX homeobox 2)
- MRAP (melanocortin 2 receptor accessory protein)
- MPO (myeloperoxidase)
- CD4 (CD4 molecule)
- CD79A (CD79a molecule)
- OR10R2 (olfactory receptor family 10 subfamily R member 2)
- CEACAM8 (CEA cell adhesion molecule 8)
- SOCS1 (suppressor of cytokine signaling 1)
- IL2RA (interleukin 2 receptor subunit alpha)
- MMP1 (matrix metallopeptidase 1)
- DEK (DEK proto-oncogene)
- TIMP1 (TIMP metallopeptidase inhibitor 1)
- MLLT1 (MLLT1 super elongation complex subunit)
- TCHH (trichohyalin)
- IHH (Indian hedgehog signaling molecule)
- MMP3 (matrix metallopeptidase 3)
- HLA-C (major histocompatibility complex, class I, C)
- IL1RN (interleukin 1 receptor antagonist)
- BGN (biglycan)
- WDFY2 (WD repeat and FYVE domain containing 2)
- TPMT (thiopurine S-methyltransferase)
- NR0B1 (nuclear receptor subfamily 0 group B member 1)
- CTSG (cathepsin G)
- PPT1 (palmitoyl-protein thioesterase 1)
- CCL20 (C-C motif chemokine ligand 20)
- IL1A (interleukin 1 alpha)
- MMP9 (matrix metallopeptidase 9)
- TRAC (T cell receptor alpha constant)
- TTR (transthyretin)
- GLS2 (glutaminase 2)
- MUC5B (mucin 5B, oligomeric mucus/gel-forming)
- ITGA2 (integrin subunit alpha 2)
- CD5 (CD5 molecule)
- NCAM1 (neural cell adhesion molecule 1)

Gene list: scleritis
